# abnormal tracheal cartilage morphology

Organism: Mus musculus
Source: Mouse Genome Informatics, Mammalian Phenotype annotations of single-gene genotypes

any structural anomaly of the cartilaginous structures that support the trachea and prevent it from collapsing

Genes whose perturbation gives this phenotype (24):
- Cacna1h (calcium channel, voltage-dependent, T type, alpha 1H subunit): Cacna1h<tm1Kcam>/Cacna1h<tm1Kcam> PMID:24778262
- Traf4 (TNF receptor associated factor 4): Traf4<tm1Lind>/Traf4<tm1Lind> PMID:10934170; Traf4<tm2Lind>/Traf4<tm2Lind> PMID:10934170; Traf4<tm1Mrio>/Traf4<tm1Mrio> PMID:11943846
- Fstl1 (follistatin-like 1): Fstl1<tm1.1Ning>/Fstl1<tm1.1Ning> PMID:21482757; Fstl1<tm1.2Mvdh>/Fstl1<tm1.2Mvdh> PMID:21826198; Fstl1<tm2.1(cre/ERT2)Mvdh>/Fstl1<tm2.1(cre/ERT2)Mvdh> PMID:21826198
- Fbn1 (fibrillin 1): Fbn1<Tsk>/Fbn1<+> PMID:176891
- Acan (aggrecan): Acan<cmd>/Acan<cmd> PMID:632744
- Rara (retinoic acid receptor, alpha): Rara<tm1Ipc>/Rara<tm1Ipc> PMID:9240560
- Kl (klotho): Kl<m1Anu>/Kl<m1Anu>
- Aldh1a2 (aldehyde dehydrogenase family 1, subfamily A2): Aldh1a2<tm1Dll>/Aldh1a2<tm1Ipc> PMID:12563036
- Col11a1 (collagen, type XI, alpha 1): Col11a1<cho>/Col11a1<cho> PMID:4100752
- Mgp (matrix Gla protein): Mgp<tm1Kry>/Mgp<tm1Kry> PMID:9052783
- Gli2 (GLI-Kruppel family member GLI2): Gli2<tm1Alj>/Gli2<tm1Alj> PMID:9731531
- Rarg (retinoic acid receptor, gamma): Rarg<tm1Ipc>/Rarg<tm1Ipc> PMID:9240560
- Shh (sonic hedgehog signaling molecule): Shh<tm1Amc>/Shh<tm1Amc> PMID:9768363
- Zfhx4 (zinc finger homeodomain 4): Zfhx4<tm1.1Rnis>/Zfhx4<tm1.1Rnis> PMID:34732852
- Arsb (arylsulfatase B): Arsb<tm1Cptr>/Arsb<tm1Cptr> PMID:8710849
- Rspo2 (R-spondin 2): Rspo2<tm1Suda>/Rspo2<tm1Suda> PMID:19233133
- Nkx2-1 (NK2 homeobox 1): Nkx2-1<tm1Shk>/Nkx2-1<tm1Shk> PMID:10208743
- Fgfr2 (fibroblast growth factor receptor 2): Fgfr2<tm1Schl>/Fgfr2<tm1Schl> PMID:17132737; Fgfr2<tm2Schl>/Fgfr2<tm2Schl> PMID:17132737
- Notum (notum palmitoleoyl-protein carboxylesterase): Notum<em150Sinn>/Notum<em150Sinn> PMID:29428562
- Foxc1 (forkhead box C1): Foxc1<ch>/Foxc1<ch>
- Bmper (BMP-binding endothelial regulator): Bmper<tm2Ysas>/Bmper<tm2Ysas> PMID:17035289
- Sox9 (SRY (sex determining region Y)-box 9): Sox9<tm1Crm>/Sox9<+> PMID:11371614
- Ano1 (anoctamin 1, calcium activated chloride channel): Ano1<tm1Bdh>/Ano1<tm1Bdh> PMID:18585372; Ano1<tm1.2Cahb>/Ano1<tm1.2Cahb> PMID:24401273
- Hoxa5 (homeobox A5): Hoxa5<tm1Rob>/Hoxa5<tm1Rob> PMID:9441679; Hoxa5<tm1Ljea>/Hoxa5<tm1Ljea> PMID:17417799; Hoxa5<tm1.2Ljea>/Hoxa5<tm1.2Ljea> PMID:17417799

Further genes annotated to more specific terms (3):
Trps1, Pax9, Wnt5a

Identifier: MP:0003120
Parent terms: is a abnormal cartilage morphology; is a abnormal trachea morphology
Child terms with annotated genes: decreased tracheal cartilage ring number (9); fused tracheal cartilage rings (4); cricoid and tracheal cartilage fusion (1)
